DIDO1 (Homo sapiens): relations recorded in curated interaction databases

DIDO1 interacts with ADARB1 (BioGRID) [PMID 32433965]; ANAPC15 (BioGRID) [PMID 33961781]; ANKRD50 (BioGRID) [PMID 33961781]; ANLN (BioGRID) [PMID 31586073]; APEX1 (BioGRID) [PMID 28986522, 34079125]; APP (BioGRID) [PMID 21832049]; AR (BioGRID) [PMID 35785414]; ARAF (IntAct/BioGRID) [PMID 21988832]; ATF1 (BioGRID) [PMID 35271311]; BAP1 (BioGRID) [PMID 32509391]; BMI1 (IntAct/BioGRID) [PMID 24457600, 34316702]; BRD4 (BioGRID) [PMID 32416067]; CALM1 (BioGRID) [PMID 35271311]; CALM2 (BioGRID) [PMID 35271311]; CALM3 (BioGRID) [PMID 35271311]; CAMK2D (IntAct/BioGRID) [PMID 28514442]; CAPN13 (IntAct/BioGRID) [PMID 28514442]; CCNF (BioGRID) [PMID 33729478, 36114006]; CDC5L (IntAct) [PMID 20467437]; CDKN2A (IntAct) [PMID 34591642]; CFAP141 (BioGRID) [PMID 33961781]; CIT (BioGRID) [PMID 31586073]; CLUH (BioGRID) [PMID 35831314]; COL8A1 (BioGRID) [PMID 33961781]; CPSF6 (BioGRID) [PMID 35271311].
DIDO1 interacts with CSNK2B (BioGRID) [PMID 35271311]; CUL3 (BioGRID) [PMID 35563538]; CYCS (BioGRID) [PMID 33961781]; DHX9 (BioGRID) [PMID 30931476]; DPM2 (BioGRID) [PMID 33961781]; DVL3 (IntAct/BioGRID/HPRD) [PMID 16189514]; DYNC1LI1 (BioGRID) [PMID 35831314]; DYNC1LI2 (BioGRID) [PMID 35831314]; EED (BioGRID) [PMID 24457600]; EFTUD2 (BioGRID) [PMID 28515276]; EHHADH (BioGRID) [PMID 33961781]; ERLEC1 (BioGRID) [PMID 33961781]; ESR1 (IntAct/BioGRID) [PMID 31527615]; EZH1 (BioGRID) [PMID 33961781]; FANCD2 (BioGRID) [PMID 31180492]; FBP1 (BioGRID) [PMID 33961781]; FBXW7 (BioGRID) [PMID 33658012]; FOCAD (BioGRID) [PMID 33961781]; FUS (BioGRID) [PMID 35271311]; GAGE2D (BioGRID) [PMID 33961781]; GAGE5 (BioGRID) [PMID 33961781]; GAGE8 (BioGRID) [PMID 33961781]; GNL3 (BioGRID) [PMID 22939629]; H2AJ (BioGRID) [PMID 33961781]; H2BC10 (BioGRID) [PMID 34079125].
DIDO1 interacts with H2BC21 (BioGRID) [PMID 35271311]; H2BC3 (BioGRID) [PMID 27248496]; H2BC4 (BioGRID) [PMID 34079125]; H2BC6 (BioGRID) [PMID 34079125]; H2BC7 (BioGRID) [PMID 34079125]; H2BC8 (BioGRID) [PMID 34079125]; H3-3A (BioGRID) [PMID 36089195]; H3-3B (BioGRID) [PMID 36089195]; H3-4 (BioGRID) [PMID 20850016]; H3C1 (IntAct/BioGRID) [PMID 29568061, 34581668, 36089195]; H3C10 (IntAct/BioGRID) [PMID 29568061, 34581668, 36089195]; H3C11 (IntAct/BioGRID) [PMID 29568061, 34581668, 36089195]; H3C12 (IntAct/BioGRID) [PMID 29568061, 34581668, 36089195]; H3C2 (IntAct/BioGRID) [PMID 29568061, 34581668, 36089195]; H3C3 (IntAct/BioGRID) [PMID 29568061, 34581668, 36089195]; H3C4 (IntAct/BioGRID) [PMID 29568061, 34581668, 36089195]; H3C6 (IntAct/BioGRID) [PMID 29568061, 34581668, 36089195]; H3C7 (IntAct/BioGRID) [PMID 29568061, 34581668, 36089195]; H3C8 (IntAct/BioGRID) [PMID 29568061, 34581668, 36089195]; H4C1 (BioGRID) [PMID 30804502]; H4C11 (BioGRID) [PMID 30804502]; H4C12 (BioGRID) [PMID 30804502]; H4C13 (BioGRID) [PMID 30804502]; H4C14 (BioGRID) [PMID 30804502]; H4C15 (BioGRID) [PMID 30804502].
DIDO1 interacts with H4C16 (BioGRID) [PMID 30804502]; H4C2 (BioGRID) [PMID 30804502]; H4C3 (BioGRID) [PMID 30804502]; H4C4 (BioGRID) [PMID 30804502]; H4C5 (BioGRID) [PMID 30804502]; H4C6 (BioGRID) [PMID 30804502]; H4C8 (BioGRID) [PMID 30804502]; H4C9 (BioGRID) [PMID 30804502]; HABP4 (BioGRID) [PMID 28695742]; HCFC1 (IntAct/BioGRID) [PMID 24981860, 33961781]; HCFC2 (IntAct/BioGRID) [PMID 28514442, 33961781]; HDLBP (BioGRID) [PMID 36244648]; HECW2 (BioGRID) [PMID 24163370]; HNRNPK (IntAct/BioGRID/HPRD) [PMID 16189514]; HNRNPU (BioGRID) [PMID 30931476]; ID2 (IntAct/BioGRID) [PMID 28514442]; IFI27L1 (BioGRID) [PMID 33961781]; IFI6 (BioGRID) [PMID 33961781]; JMJD6 (IntAct/BioGRID) [PMID 28514442]; KCNK4 (IntAct/BioGRID) [PMID 21988832]; KIF20A (BioGRID) [PMID 31586073]; KLHDC3 (BioGRID) [PMID 26186194, 33961781]; KLK3 (BioGRID) [PMID 33961781]; KRT7 (BioGRID) [PMID 22939629]; KRTAP19-7 (BioGRID) [PMID 33961781].
DIDO1 interacts with LIN28A (IntAct) [PMID 34816099]; LINC02910 (BioGRID) [PMID 33961781]; LRRK2 (IntAct/BioGRID) [PMID 29513927]; MACROH2A1 (BioGRID) [PMID 22939629]; MACROH2A2 (BioGRID) [PMID 22939629]; MALL (BioGRID) [PMID 33961781]; MAP1A (BioGRID) [PMID 33961781]; MAPKAPK2 (BioGRID) [PMID 33961781]; MCM3 (BioGRID) [PMID 35831314]; MKI67 (IntAct/BioGRID) [PMID 26949251]; MTMR4 (BioGRID) [PMID 33961781]; MYC (BioGRID) [PMID 30415952, 36424410]; MYCN (BioGRID) [PMID 35013218]; NAA40 (BioGRID) [PMID 33916271]; NBR1 (BioGRID) [PMID 33545068]; NCL (BioGRID) [PMID 30931476]; NLRP7 (BioGRID) [PMID 33838681]; NPM1 (BioGRID) [PMID 30931476]; NR2C2 (BioGRID) [PMID 30463901]; OBSCN (IntAct/BioGRID) [PMID 32707033]; OGA (BioGRID) [PMID 35831314]; OGT (IntAct/BioGRID) [PMID 27705803, 33961781]; PACSIN2 (BioGRID) [PMID 33961781]; PARP1 (BioGRID) [PMID 34384442]; PARP2 (IntAct) [PMID 21812934].
DIDO1 interacts with PCDHA2 (BioGRID) [PMID 22939629]; PCGF1 (BioGRID) [PMID 26687479]; PDHA1 (BioGRID) [PMID 35831314]; PEA15 (BioGRID) [PMID 33961781]; PHLPP1 (BioGRID) [PMID 33397691]; PIN1 (BioGRID) [PMID 33961781]; PLEKHA4 (BioGRID) [PMID 31091453]; POLR2C (BioGRID) [PMID 34079125]; PSENEN (BioGRID) [PMID 33961781]; PTP4A3 (BioGRID) [PMID 33961781]; RAF1 (BioGRID) [PMID 36244648]; RARA (BioGRID) [PMID 30931476]; RBM15 (BioGRID) [PMID 26344197]; RBM4B (BioGRID) [PMID 33961781]; RBMXL1 (BioGRID) [PMID 33961781]; RPA1 (BioGRID) [PMID 24332808]; RPA2 (BioGRID) [PMID 24332808]; RPA3 (BioGRID) [PMID 24332808]; RPL18A (BioGRID) [PMID 22939629]; RRS1 (BioGRID) [PMID 22939629]; RUSF1 (BioGRID) [PMID 33961781]; SAA1 (BioGRID) [PMID 33961781]; SERBP1 (BioGRID) [PMID 28695742]; SFPQ (IntAct/BioGRID) [PMID 28514442, 30931476, 33961781]; SIRT7 (BioGRID) [PMID 22586326].
DIDO1 interacts with SNRPA (BioGRID) [PMID 35271311]; SNRPB (BioGRID) [PMID 35271311]; SNRPC (BioGRID) [PMID 35271311]; SNRPF (BioGRID) [PMID 35271311]; SNW1 (IntAct) [PMID 20467437]; SON (BioGRID) [PMID 22939629]; SPTB (BioGRID) [PMID 33961781]; SRPK2 (IntAct/BioGRID) [PMID 23602568, 26167880, 33961781]; SRSF1 (IntAct/BioGRID/HPRD) [PMID 16189514]; SRSF7 (BioGRID) [PMID 30931476]; SSRP1 (BioGRID) [PMID 35271311]; STRAP (BioGRID) [PMID 35831314]; SUMO2 (BioGRID) [PMID 32786267]; TERF2IP (BioGRID) [PMID 34079125]; TGFBR2 (IntAct) [PMID 34591642]; TIPARP (BioGRID) [PMID 35439318]; TLK2 (IntAct) [PMID 33323470]; TMED2 (BioGRID) [PMID 35271311]; TMEM14B (BioGRID) [PMID 33961781]; TMSB4Y (BioGRID) [PMID 33961781]; TNKS2 (IntAct) [PMID 22153077]; TNPO3 (BioGRID) [PMID 35271311]; TOP1 (BioGRID) [PMID 35271311]; TPT1 (BioGRID) [PMID 28846114]; TPX2 (BioGRID) [PMID 33961781].
DIDO1 interacts with TRIM25 (BioGRID) [PMID 29117863]; TRIM67 (BioGRID) [PMID 36215168]; TUBA8 (BioGRID) [PMID 33961781]; U2AF1 (BioGRID) [PMID 22939629]; UHRF2 (BioGRID) [PMID 27114453]; UQCR11 (BioGRID) [PMID 33961781]; USP48 (BioGRID) [PMID 35831314]; VHL (BioGRID) [PMID 35205757]; VIRMA (BioGRID) [PMID 29507755]; WEE2-AS1 (BioGRID) [PMID 36168628]; WWOX (BioGRID) [PMID 24550385]; WWP1 (IntAct/BioGRID/HPRD) [PMID 16189514]; WWP2 (IntAct/BioGRID/HPRD) [PMID 16189514]; XRCC6 (BioGRID) [PMID 30585729]; YY1 (IntAct/BioGRID) [PMID 35140242]; ZC4H2 (BioGRID) [PMID 33961781]; ZRANB1 (BioGRID) [PMID 35944360].